# Z4.aapap

Organism: Caenorhabditis elegans
Source: WormBase anatomy annotations

post-embryonic cell of pedigree Z4.aapap

Genes expressed here (1):
- lin-12 (lin-12/Notch intracellular domain): WBPaper00002277

Identifier: WBbt:0007738
Parent terms: is a post-embryonic cell
